# Microphthalmia with brain and digit anomalies ORPHA:139471

Organism: Homo sapiens
Source: Enrichr library Orphanet Augmented 2021
Set type: genes associated with a disease
Resource: http://www.orphadata.org/

Genes (101):
ADAMTS15, ADCY6, ADGRG6, AJUBA, AMOTL2, BCAM, BCAR1, BMP4, CAP2, CARD10, CASKIN2, CAV1, CAVIN1, CCN1, CCN2, CCND1, CNN3, COL12A1, DAB2IP, DDAH1, DSP, EFEMP1, EFNB2, EGFR, EPHA2,
ERBB2, ERRFI1, FAT1, FBLIM1, FERMT2, FKBP10, FKBP9, FRAS1, FZD4, GATA6, GNA11, GNG12, GPR39, GPX8, ID1, KIAA1217, KIRREL1, KITLG, KRT18, KRT19, KRT8, LAMB1, LRIG3, LURAP1L, MAGI1,
MATN3, MET, MFAP2, MID1, MYO1B, NHERF2, NR2F2, NTN4, NUAK1, NXN, PACSIN3, PARD3, PARVA, PCGF2, PDGFRL, PERP, PLS3, PPIC, PTPN21, PTPRF, PTPRK, RAI14, RBFOX2, RHBDF1, RHOD,
RND3, S100A16, SCARA3, SEMA3F, SEPTIN10, SERPINH1, SH3BP4, SH3D19, SLC44A3, SNX7, SOX9, SYDE1, TEAD1, TEAD2, TEAD3, TEAD4, THSD4, TJP1, TMEM54, TPBG, TSPAN12, TSPAN6, UACA, WFS1, WWTR1,
YAP1
